Gene list: Norovirus Hu/GII.4/NIHIC13/2011/USA NTPase (gene: POL)
Species: Homo sapiens
Database: Enrichr library Virus-Host PPI P-HIPSTer 2020
Set type: human proteins that interact, or are predicted to interact, with a virus or viral protein
Resource: http://phipster.org/

Genes (17):
- APP (amyloid beta precursor protein)
- BAG3 (BAG cochaperone 3)
- BRCA1 (BRCA1 DNA repair associated)
- CBX5 (chromobox 5)
- EP300 (EP300 lysine acetyltransferase)
- GRB2 (growth factor receptor bound protein 2)
- HSPA4 (heat shock protein family A (Hsp70) member 4)
- SFN (stratifin)
- SRC (SRC proto-oncogene, non-receptor tyrosine kinase)
- STAT1 (signal transducer and activator of transcription 1)
- STAT3 (signal transducer and activator of transcription 3)
- VCP (valosin containing protein)
- YWHAE (tyrosine 3-monooxygenase/tryptophan 5-monooxygenase activation protein epsilon)
- YWHAG (tyrosine 3-monooxygenase/tryptophan 5-monooxygenase activation protein gamma)
- YWHAH (tyrosine 3-monooxygenase/tryptophan 5-monooxygenase activation protein eta)
- YWHAQ (tyrosine 3-monooxygenase/tryptophan 5-monooxygenase activation protein theta)
- YWHAZ (tyrosine 3-monooxygenase/tryptophan 5-monooxygenase activation protein zeta)
